geranyl diphosphate metabolic process
Homo sapiens, Gene Ontology annotations

The chemical reactions and pathways involving geranyl diphosphate, the universal precursor of the monoterpenes.

Identifier: GO:0033383
Synonyms: geranyl diphosphate metabolism; geranyldiphosphate metabolic process
Parent terms: is a phospholipid metabolic process; is a terpenoid metabolic process
Child terms with annotated genes: geranyl diphosphate biosynthetic process (2)
Aspect: biological process
Evidence codes: IDA direct assay

Genes annotated directly (1):
- PLPP6 (phospholipid phosphatase 6): involved in, IDA PMID:20110354

Further genes annotated to more specific terms (2):
FDPS GGPS1
